Organism: Homo sapiens
Source: Harmonizome dataset Pathway Commons Protein-Protein Interactions
Set type: interacting protein
Association: protein-protein associations from low-throughput or high-throughput protein-protein interaction data
Measurement: association by data aggregation

Genes (27):
- UBE2E1 (ubiquitin conjugating enzyme E2 E1)
- MTRNR2L1 (MT-RNR2 like 1 (pseudogene))
- UBE2W (ubiquitin conjugating enzyme E2 W)
- TRIM8 (tripartite motif containing 8)
- SIRPA (signal regulatory protein alpha)
- BCL2L11 (BCL2 like 11)
- TNFAIP3 (TNF alpha induced protein 3)
- UBE2K (ubiquitin conjugating enzyme E2 K)
- LRRC8E (leucine rich repeat containing 8 VRAC subunit E)
- MNAT1 (MNAT1 component of CDK activating kinase)
- GJB5 (gap junction protein beta 5)
- UBAC1 (UBA domain containing 1)
- TNIK (TRAF2 and NCK interacting kinase)
- UBE2E3 (ubiquitin conjugating enzyme E2 E3)
- OTUB2 (OTU deubiquitinase, ubiquitin aldehyde binding 2)
- HSP90AB1 (heat shock protein 90 alpha family class B member 1)
- HSP90AA1 (heat shock protein 90 alpha family class A member 1)
- DTNBP1 (dystrobrevin binding protein 1)
- UBE2D3 (ubiquitin conjugating enzyme E2 D3)
- UBE2U (ubiquitin conjugating enzyme E2 U)
- UBE2D1 (ubiquitin conjugating enzyme E2 D1)
- UBE2D4 (ubiquitin conjugating enzyme E2 D4)
- ELAVL1 (ELAV like RNA binding protein 1)
- UBE2E2 (ubiquitin conjugating enzyme E2 E2)
- MYO5A (myosin VA)
- UBE2D2 (ubiquitin conjugating enzyme E2 D2)
- UBE2H (ubiquitin conjugating enzyme E2 H)

Set: TRIM2
tripartite motif containing 2. The protein encoded by this gene is a member of the tripartite motif (TRIM) family. The TRIM motif includes three zinc-binding domains, a RING, a B-box type 1 and a B-box type 2, and a coiled-coil region. The protein localizes to cytoplasmic filaments. It plays a neuroprotective role and functions as an E3-ubiquitin ligase in proteasome-mediated degradation of target proteins. Mutations in this gene can cause early-onset axonal neuropathy. Alternative splicing results in multiple transcript variants. [provided by RefSeq, Nov 2014] (NCBI Entrez Gene Database, 23321)
Link: http://www.ncbi.nlm.nih.gov/gene/23321
